Organism: Homo sapiens
Source: Enrichr library Reactome Pathways 2024
Set type: genes taking part in a curated pathway
Resource: https://reactome.org/download-data

Genes (35):
TRXB, SECA1, RV1282C, TRX-2, LTF, LPDC, BFRB, SECF, GLBN, SECE, SECD, RV1283C, AHPD, RV1280C, AHPC, SECA2, BFR, SECY, FGD1, MT2748, KATG, SODC, RV2895C, RV2238C, TRXA,
ADHE2, DLAT, GGTA1, IRTB, MSRA, SODB, IRTA, SECG, RV1281C, TPO

Set: Latent Infection - Other Responses Of Mtb To Phagocytosis
